Z2
Caenorhabditis elegans, Alliance of Genome Resources curated wild-type expression

Germ line precursor cell

Identifier: WBbt:0004576
Parent terms: is a germline precursor cell; is a embryonic cell

Genes expressed here (59):
- act-1 (Actin-1): (Nematoda Life Stage, RNA in situ) PMID:7607073
- ama-1 (DNA-directed RNA polymerase II subunit RPB1): (Nematoda Life Stage, RNA in situ) PMID:7607073
- cdc-25.1 (M-phase inducer phosphatase cdc-25.1): (Nematoda Life Stage, immunohistochemistry) PMID:12001064
- ced-7 (ABC transporter ced-7;ABC transporter domain-containing protein): (Nematoda Life Stage, immunohistochemistry) PMID:9635425
- cep-1 (Transcription factor cep-1): (L1 larva Ce, immunohistochemistry) PMID:31336098
- cgh-1 (ATP-dependent RNA helicase cgh-1): (Nematoda Life Stage, RNA in situ) PMID:11546739
- cpb-1 (Cytoplasmic polyadenylation element-binding protein 1): (Nematoda Life Stage, RNA in situ) PMID:33462111
- daf-18 (Phosphatidylinositol 3,4,5-trisphosphate 3-phosphatase and dual-specificity protein phosphatase daf-18): (Nematoda Life Stage, immunohistochemistry) PMID:19853560
- dao-5 (Nucleolar protein dao-5): (Nematoda Life Stage, immunohistochemistry) PMID:22768349
- gcna-1 (Germ cell nuclear acidic-1 protein): (Nematoda Life Stage, expression assay) PMID:31839537
- gem-4 (Nicotinic receptor-associated protein 1): (Nematoda Life Stage, in situ reporter) PMID:14573470
- gld-1 (Female germline-specific tumor suppressor gld-1): (Nematoda Life Stage, immunohistochemistry) PMID:8948583
- gld-4 (Poly(A) RNA polymerase gld-4): (Nematoda Life Stage, immunohistochemistry) PMID:19339688
- glh-1 (ATP-dependent RNA helicase glh-1): (embryo Ce, in situ reporter) PMID:22901814
- glp-1 (glp-1/Notch intracellular domain): (Nematoda Life Stage, RNA in situ) PMID:7607073
- gpa-16 (Guanine nucleotide-binding protein alpha-16 subunit): (Nematoda Life Stage, RNA in situ) PMID:12702662
- heri-1 (Chromo domain-containing protein): (L1 larva Ce, expression assay) PMID:30389807
- hlh-2 (Helix-loop-helix protein hlh-2): (Nematoda Life Stage, immunohistochemistry) PMID:9187144
- hrde-2 (Protein hrde-2): (embryo Ce, expression assay) PMID:32348780; (L1 larva Ce, expression assay) PMID:32348780
- hsp-90 (Heat shock protein 90): (Nematoda Life Stage, immunohistochemistry) PMID:12950278; (Nematoda Life Stage, RNA in situ) PMID:12950278; 1 more
- htp-1 (HORMA domain-containing protein): (Nematoda Life Stage, RNA in situ) PMID:33462111
- htp-3 (HORMA domain-containing protein): (Nematoda Life Stage, immunohistochemistry) PMID:21177967
- ife-3 (Eukaryotic translation initiation factor 4E-3): (Nematoda Life Stage, in situ reporter) PMID:31147388
- ima-2 (Importin subunit alpha-2): (Nematoda Life Stage, immunohistochemistry) PMID:12221121
- inx-14 (Innexin-14): (Nematoda Life Stage, immunohistochemistry) PMID:25195067
- inx-21 (Innexin): (Nematoda Life Stage, immunohistochemistry) PMID:25195067
- inx-22 (Innexin): (Nematoda Life Stage, immunohistochemistry) PMID:25195067
- inx-8 (Innexin-8): (Nematoda Life Stage, immunohistochemistry) PMID:25195067
- inx-9 (Innexin): (Nematoda Life Stage, immunohistochemistry) PMID:25195067
- klp-18 (Kinesin motor domain-containing protein): (Nematoda Life Stage, immunohistochemistry) PMID:12937278
- let-502 (Rho-associated protein kinase let-502): (Nematoda Life Stage, immunohistochemistry) PMID:14522875
- lin-26 (Transcription factor lin-26): (Nematoda Life Stage, immunohistochemistry) PMID:28135265
- lsl-1 (C2H2-type domain-containing protein): (embryo Ce, expression assay) PMID:35262739; (adult Ce, expression assay) PMID:35262739; 1 more
- mcm-4 (DNA replication licensing factor mcm-4): (Nematoda Life Stage, immunohistochemistry) PMID:21146520
- mdf-1 (uncharacterized protein): (Nematoda Life Stage, immunohistochemistry) PMID:18309291
- mel-11 (cGMP-dependent protein kinase interacting domain-containing protein): (Nematoda Life Stage, immunohistochemistry) PMID:14522875
- mes-2 (Histone-lysine N-methyltransferase mes-2): (Nematoda Life Stage, immunohistochemistry) PMID:9609829
- mes-3 (Polycomb protein mes-3): (Nematoda Life Stage, immunohistochemistry) PMID:11729149
- mes-4 (Histone-lysine N-methyltransferase mes-4): (Nematoda Life Stage, immunohistochemistry) PMID:12077420
- mes-6 (Polycomb protein mes-6): (Nematoda Life Stage, immunohistochemistry) PMID:9609830
- mip-1 (HTH OST-type domain-containing protein): (Nematoda Life Stage, expression assay) PMID:34223818
- mom-2 (Protein mom-2): (Nematoda Life Stage, RNA in situ) PMID:21653614
- nos-1 (Nanos-type domain-containing protein): (Nematoda Life Stage, RNA in situ) PMID:10518502; (Nematoda Life Stage, immunohistochemistry) PMID:10518502
- nos-2 (Nanos-type domain-containing protein): (Nematoda Life Stage, immunohistochemistry) PMID:10518502; (Nematoda Life Stage, RNA in situ) PMID:10518502
- nos-3 (Nanos-type domain-containing protein): (Nematoda Life Stage, immunohistochemistry) PMID:10508609
- pan-1 (P-granule-associated novel protein 1): (Nematoda Life Stage, immunohistochemistry) PMID:22342905
- par-1 (Serine/threonine-protein kinase par-1): (Nematoda Life Stage, immunohistochemistry) PMID:7758115; (embryo Ce, expression assay) PMID:30814118
- par-2 (RING-type domain-containing protein): (Nematoda Life Stage, immunohistochemistry) PMID:8898221
- pcn-1 (Proliferating cell nuclear antigen): (L1 larva Ce, in situ reporter) PMID:37997971
- pie-1 (Pharynx and intestine in excess protein 1): (Nematoda Life Stage, immunohistochemistry) PMID:8751440; (Nematoda Life Stage, immunohistochemistry) PMID:9705228
- rec-8 (Meiotic recombination protein rec-8): (Nematoda Life Stage, immunohistochemistry) PMID:21177967
- set-2 (Histone-lysine N-methyltransferase set-2): (Nematoda Life Stage, immunohistochemistry) PMID:11729150
- spn-4 (RRM domain-containing protein): (Nematoda Life Stage, RNA in situ) PMID:12702662; (Nematoda Life Stage, immunohistochemistry) PMID:12702662
- sun-1 (Sun domain-containing protein 1): (Nematoda Life Stage, immunohistochemistry) PMID:15100407
- tln-1 (FERM domain-containing protein;I/LWEQ domain-containing protein;Talin central domain-containing protein): (Nematoda Life Stage, immunohistochemistry) PMID:28135265
- vab-1 (Ephrin receptor 1): (Nematoda Life Stage, immunohistochemistry) PMID:19853560
- vbh-1 (RNA helicase): (Nematoda Life Stage, immunohistochemistry) PMID:22674898
- wago-4 (Argonaute protein wago-4): (Nematoda Life Stage, in situ reporter) PMID:29791857
- xnd-1 (X chromosome NonDisjunction factor): (all stages Ce, immunohistochemistry) PMID:26395476
